Organism: Homo sapiens
Source: RegNetwork

Targets (231):
ABTB3 ADAMTS6 AMBRA1 AMDHD2 ANGPTL1 ANKRD17 APCDD1L ARID1A ARL5A ARMCX4 ART3 ATF7 ATP1B4 C10orf71 CADM2 CAPN6 CAPZB CCN6 CD44 CDCA2 CDH16 CDH3 CFTR CHST8 CILK1
CNOT6 CPEB3 CREB5 CTBP2 CTHRC1 CXorf38 CXXC4 CYP26B1 CYP26C1 DAOA DENND6A DLK2 DOCK3 DUSP1 DYRK2 EFNA3 EIF4E3 ELFN1 EPB41 EPN1 EVX2 EXPH5 EXT1 FAM174C FGF8
FKBP9P1 FLI1 FLJ12825 FLVCR2 FOXD1 FOXD4 FOXD4L1 FOXD4L3 FOXD4L4 FOXD4L5 FOXD4L6 FOXP1 FRY GABRA1 GAL3ST4 GALNTL6 GAP43 GARIN5B GPM6A GPR52 GPSM1 HHIP-AS1 HIF1A-AS2 HOXA10 HOXA10-HOXA9
HOXA3 HOXB8 HPCA ID2 IFNA16 IMPDH1 ITPRIP KCNC1 KCNC2 KIF21A KLHL1 KMT2D LCAT LHX9 LIMS1 LINC00114 LINC00853 LINC01512 LINC02875 LMO1 LOC100507351 LOC399715 MAB21L3 MAVS MEF2C
MID1 MIDEAS MIR1279 MIR134 MIR154 MIR323B MIR3610 MIR3663 MIR3666 MIR382 MIR4485 MIR4642 MIR4787 MIR485 MIR5580 MIR568 MIR602 MIR663A MIR663AHG MIR668 MITF MMP15 MNT MPPED1 MRPL47
MRRF MTRNR2L8 MXI1 MYT1L-AS1 NAV3 NDOR1 NEK10 NEUROG2 NF1P2 NFAT5 NFATC1 NFIA NFIB NIPBL-DT NR2F2 NR4A3 OR2AG2 OR4C12 OR4C15 OR8K1 OTX1 OTX2 P2RY14 PAX7 PCDH1
PDE4B PDE7A PDLIM5 PDZD7 PEX5L PHEX PIK3CA PLA2G4E PLEKHO1 PNPLA6 PPP1CB PPP3CA-DT PRDM1 PRDM2 PRICKLE3 PRKG1-AS1 PRR34-AS1 PRX RAB3IP RAD21 RASL10B RBM39 RBP2 REEP4 REPS2
REST RPGR RPL13AP20 RSPO3 RTL3 SCG3 SCG5 SCGB3A1 SCML1 SCO2 SEMA3E SEMA5B SEZ6 SHOX2 SIX5 SLC26A4 SLC26A9 SLC43A3 SLITRK6 SMAD3 SMAP2 SMIM2-IT1 SNORD7 SNX22 SORT1
SOX6 SPACA5 SPACA5B SPRED1 SPTBN2 STARD13 STEAP2 STPG4 SUMO1P1 SYNE4 SYNPO TBC1D8B TBX1 TBX4 TGIF1 TMEM100 TMOD3 TNRC6B TOB1 TP63 TRAT1 TSEN15 TSPYL3 TYMP UBE2E3
WDR37 ZBTB20 ZEB2-AS1 ZFAND6 ZMYND8 ZNF638

Regulator: FOXI1 (forkhead box I1)
